GOBP_NADH_DEHYDROGENASE_COMPLEX_ASSEMBLY
Mus musculus, MSigDB 2026.2.Mm, GO biological process

NADH dehydrogenase complex assembly

Exact source: GO:0010257

Members (39):
Acad9, Bcs1l, Dmac1, Dmac2, Ecsit, Foxred1, Lyrm2, mt-Nd1, mt-Nd2, mt-Nd4, mt-Nd5, mt-Nd6, Ndufa13, Ndufa6, Ndufaf1, Ndufaf2, Ndufaf3, Ndufaf4, Ndufaf5, Ndufaf6, Ndufaf7, Ndufaf8, Ndufc2, Ndufs1, Ndufs2,
Ndufs3, Ndufs4, Ndufs5, Ndufs6, Ndufs7, Ndufs8, Nubpl, Oxa1l, Timm21, Timmdc1, Tmem126a, Tmem126b, Tmem186, Tmem70
